Signature: Thyroid_Forberg05_44genes
Species: Homo sapiens
Database: GeneSigDB
Description: Table 5 Genes showing significantly differential mean expression levels in parathyroid adenomas with 11q13 LOH (Group I) vs adenomas without 11q13 LOH (Group II); Lower expression in adenoma: Group 1
Tissue: Thyroid
Study organism: Human
Platform: affy_HG-U95Av2
Source paper: PMID 15757864, Table5b1

Genes (42):
- ANXA2 (annexin A2)
- ANXA2P3 (annexin A2 pseudogene 3)
- ARL2 (ARF like GTPase 2)
- ATP5MG (ATP synthase membrane subunit g)
- BAD (BCL2 associated agonist of cell death)
- BANF1 (barrier to autointegration nuclear assembly factor 1)
- BAZ1A (bromodomain adjacent to zinc finger domain 1A)
- BPHL (biphenyl hydrolase like)
- BRMS1 (BRMS1 transcriptional repressor and anoikis regulator)
- BSCL2 (BSCL2 lipid droplet biogenesis associated, seipin)
- BTD (biotinidase)
- CD200 (CD200 molecule)
- CSNK1E (casein kinase 1 epsilon)
- DDOST (dolichyl-diphosphooligosaccharide--protein glycosyltransferase non-catalytic subunit)
- EEF1G (eukaryotic translation elongation factor 1 gamma)
- ENDOD1 (endonuclease domain containing 1)
- EXPH5 (exophilin 5)
- FADS1 (fatty acid desaturase 1)
- FAU (FAU ubiquitin like and ribosomal protein S30 fusion)
- FIBP (FGF1 intracellular binding protein)
- FKBP2 (FKBP prolyl isomerase 2)
- HMGN3 (high mobility group nucleosomal binding domain 3)
- MEN1 (menin 1)
- MRPL49 (mitochondrial ribosomal protein L49)
- NDUFS8 (NADH:ubiquinone oxidoreductase core subunit S8)
- NMT2 (N-myristoyltransferase 2)
- OXCT1 (3-oxoacid CoA-transferase 1)
- PLAAT3 (phospholipase A and acyltransferase 3)
- PLD3 (phospholipase D family member 3)
- POLR2G (RNA polymerase II subunit G)
- PPIE (peptidylprolyl isomerase E)
- PPP1CA (protein phosphatase 1 catalytic subunit alpha)
- PROS1 (protein S)
- RER1 (retention in endoplasmic reticulum sorting receptor 1)
- SCARB2 (scavenger receptor class B member 2)
- SGMS1 (sphingomyelin synthase 1)
- SORL1 (sortilin related receptor 1)
- TMED10 (transmembrane p24 trafficking protein 10)
- TSPAN4 (tetraspanin 4)
- TUBB4B (tubulin beta 4B class IVb)
- UBXN1 (UBX domain protein 1)
- VEGFB (vascular endothelial growth factor B)
